# Porphyria

Organism: Homo sapiens
Source: Harmonizome dataset DisGeNET Gene-Disease Associations
Set type: disease
Association: gene-disease associations curated from genetic association studies
Measurement: genetic association by data aggregation from genome-wide association and other genetic association studies

An inherited metabolic disorder that involves certain enzymes in the heme bio-synthetic pathway resulting in the overproduction and accumulation of the porphyrins. (Human Disease Ontology, DOID_13268)

Genes (48):
- UROS (uroporphyrinogen III synthase)
- SLC27A5 (solute carrier family 27 member 5)
- TSLP (thymic stromal lymphopoietin)
- TFRC (transferrin receptor)
- MMP3 (matrix metallopeptidase 3)
- HAMP (hepcidin antimicrobial peptide)
- SOAT1 (sterol O-acyltransferase 1)
- IL33 (interleukin 33)
- SERPINA1 (serpin family A member 1)
- CYP1A1 (cytochrome P450 family 1 subfamily A member 1)
- FUT1 (fucosyltransferase 1 (H blood group))
- GSTM1 (glutathione S-transferase mu 1)
- IL5 (interleukin 5)
- ALAS2 (5'-aminolevulinate synthase 2)
- EEF1A2 (eukaryotic translation elongation factor 1 alpha 2)
- KL (klotho)
- FECH (ferrochelatase)
- CD6 (CD6 molecule)
- CYP2E1 (cytochrome P450 family 2 subfamily E member 1)
- PTEN (phosphatase and tensin homolog)
- PARP9 (poly(ADP-ribose) polymerase family member 9)
- HPGDS (hematopoietic prostaglandin D synthase)
- PPOX (protoporphyrinogen oxidase)
- GATA1 (GATA binding protein 1)
- UROD (uroporphyrinogen decarboxylase)
- GSTK1 (glutathione S-transferase kappa 1)
- HFE (homeostatic iron regulator)
- GSTT1 (glutathione S-transferase theta 1)
- SLC40A1 (solute carrier family 40 member 1)
- HMBS (hydroxymethylbilane synthase)
- TFR2 (transferrin receptor 2)
- IL6 (interleukin 6)
- TNF (tumor necrosis factor)
- IL25 (interleukin 25)
- ALAS1 (5'-aminolevulinate synthase 1)
- CYP1A2 (cytochrome P450 family 1 subfamily A member 2)
- CEL (carboxyl ester lipase)
- CD34 (CD34 molecule)
- POSTN (periostin)
- OR10A4 (olfactory receptor family 10 subfamily A member 4)
- SLCO6A1 (solute carrier organic anion transporter family member 6A1)
- GLS (glutaminase)
- MYDGF (myeloid derived growth factor)
- BCL2 (BCL2 apoptosis regulator)
- CPOX (coproporphyrinogen oxidase)
- LGMN (legumain)
- AFP (alpha fetoprotein)
- HJV (hemojuvelin BMP co-receptor)

Link: https://www.disgenet.org/browser/0/1/0/C1867968
